Organism: Homo sapiens
Source: Enrichr library ARCHS4 Kinases Coexp
Set type: genes whose expression correlates most with the named gene across public RNA-seq samples
Resource: http://amp.pharm.mssm.edu/archs4

Genes (299):
MAPK8IP1, LZTS2, DNM1, FAT2, ATXN7L3, NTSR2, PPL, ARHGEF25, FOXN1, PKP1, CELSR2, PABPN1, PAQR6, PRRC2B, POR, IGF2BP1, BAIAP2, ENTPD6, HNF4A, RP11-545A16.3, MEGF8, ATP2B2, FBXL19, SNORC, SERPINF2,
PITPNM3, B4GALNT4, FMNL2, MINK1, ASPNAT, TF, PPFIA3, IGFBP1, ZNF750, TJP2, CTNND1, PDXP, SMLR1, F2, SYNGAP1, TMEM63B, ESRP2, AGAP3, ARHGEF10L, ARHGEF16, PPP6R2, NHSL3, HLF, CABP1, AIFM3,
PEG3, SERPINA1, ITIH2, DQX1, CLSTN1, ABCC2, LLGL1, RP11-341D18.6, KCNH3, AMBP, PTPRF, FA2H, TRIM29, BPIFB2, KCNQ2, NCS1, GLUL, ZC3H7B, TP53INP2, LGI3, PPP2R2C, SLC5A9, GPRC5B, APOH, CALM3,
AQP3, CCDC85C, VARS2, SOX9, F5, PHYHIP, NPY4R2, TEF, GPT2, DUSP9, SERPINA12, MT3, AHSG, DTX4, DDN, RAB11FIP3, SLC25A18, PC, MYRF, GJB6, PLCG1, ITM2C, ARFGAP1, GDF5, TYRO3,
SREBF2, MATN3, PKP3, KNDC1, TMEM94, HIP1R, SLC39A14, DDR1, MST1P2, SNCB, NRBP2, FGFR4, MZT2A, DSP, CASKIN1, ATN1, HYAL1, PKD1, APOB, PAH, HS6ST1, AGT, RTKN, ATRN, KCNJ4,
SACK1G, NPAS2, PSD, PLEKHB1, AJUBA, PROC, LRP5, NKD1, DNAJB2, CDC42EP4, CA11, ACAP3, C1orf115, SHC2, PLCH2, AC007325.2, ARHGEF4, PDZD4, KAT2A, CMTM4, ERBB3, NACC2, PRKCZ, SLC22A23, RABL6,
OBSL1, KLC2, LAMA5, NCDN, SCRIB, ATP1A1, SFXN5, C2orf72, SOAT2, SEPTIN5, SEMA4G, CEP170B, ID1, SH2D4B, SYN1, RRBP1, GJB1, DHRS2, LY6D, DYNLL2, NR5A1, SPTAN1, KLF5, BTBD2, MMP15,
ATP1B2, UTP20, DVL1, ADGRB2, BCAM, TOM1L2, AGFG2, SCAMP5, NOTUM, KCNJ10, ACIN1, PCSK9, JPH3, SEPTIN8, SPTBN4, SBF1, BRSK1, SPTBN2, DAB2IP, LYNX1, ALDH4A1, GLUD1, GABBR1, ITPKA, FRAS1,
PCYT2, ADAM11, SLC26A1, KCNT1, BCL2L2, FBXO31, CDK18, ZNF652P1, ASGR2, SLC6A8, CLSTN3, MTSS2, NOMO1, C3, CADM4, KIFC2, DUSP8, GPC3, CKB, SLC25A23, ITIH3, TAOK2, LCNL1, LLGL2, HCN2,
FAM171A1, MST1, CPLX1, ANKRD24, ABCA2, PKP4, LRP3, NDRG2, NEU4, ZNF512B, FAIM2, SH3GLB2, PGBD1, PERP, A2M, RAB11FIP4, CAMSAP3, ROR2, MAPK8IP3, ABAT, MAP3K10, GRIN1, PTGDS, CPLX2, FGFR2,
CLDN1, KIF5A, CHRD, KRT36, COL9A3, SLC22A31, SP5, JUP, CLUH, OLFM2, TCP11L1, NSMF, EVPL, SLC38A3, RAP1GAP, NGEF, PACSIN1, ENHO, SCAP, CERS1, LYPD3, SOHLH1, OPLAH, KIF1A, SPTBN1,
EPS8L2, ASGR1, PALM, AGGF1, SERPIND1, IGF2, COL27A1, LMTK3, PTPRU, MAPK8IP2, PRKAR1B, LAD1, TNPO2, RELN, HDAC11, IGSF8, DLG4, FBXO2, RAPGEFL1, RP5-1187M17.10, NECTIN1, AC005077.14, IGDCC3, TPPP

Set: FGFR3 human kinase ARCHS4 coexpression
